microRNA set: alpha9-beta1 integrin-ADAM8 complex (GO:0071133)
Species: Homo sapiens
Database: miEAA, GO Annotations indirect mature

microRNAs (1):
hsa-miR-335-5p
